Organism: Homo sapiens
Source: DGIdb

Targets (8):
- RORC (RAR related orphan receptor C): DTC
- ATM (ATM serine/threonine kinase): DTC
- CYP11B1 (cytochrome P450 family 11 subfamily B member 1): inhibitor; ChEMBL
- NFE2L2 (NFE2 like bZIP transcription factor 2): DTC
- ESR1 (estrogen receptor 1): TTD
- CYP2B6 (cytochrome P450 family 2 subfamily B member 6): PharmGKB
- CYP11A1 (cytochrome P450 family 11 subfamily A member 1): inhibitor; ChEMBL, GuideToPharmacology
- KCNH2 (potassium voltage-gated channel subfamily H member 2): DTC

Compound: MITOTANE
